GO term: endosome to pigment granule transport
Species: Danio rerio
Database: Gene Ontology annotations
Description: The directed movement of substances from endosomes to pigment granules.
Identifier: GO:0043485
Parent terms: is a intracellular transport; part of pigment granule maturation
Aspect: biological process
Evidence codes: IMP mutant phenotype

Genes annotated directly (1):
- vps18 (VPS18 core subunit of CORVET and HOPS complexes): acts upstream of or within, IMP PMID:16000385
